Transcription factor: CREM (cAMP responsive element modulator)
Species: Homo sapiens
Database: ChEA3 tissue library, all tissues
Content: genes co-expressed with the factor in samples of this tissue

Co-expressed genes (300):
ZC3H4, ANKIB1, TRAV2, CYTIP, TRBV10-3, ATP5PBP7, ALOX5AP, VDAC1P11, CTC-232P5.4, SAMSN1, RP11-335F8.2, MTND2P9, RPS26P55, RP11-402J7.2, STK17B, AP000620.1, PNP, ATP5PBP6, NR4A3, H2BP6, HNRNPA3P8, RPL21P132, ZNF331, TXNP1, AC006483.5,
RP11-216N21.2, VDAC1P1, CCR8, SH2D2A, RPS3AP32, HMGB2P1, EEF1A1P21, TANK, CD46P1, HNRNPA1P28, TNFRSF9, ALG5, CD3G, MRPL3P1, MTND2P8, HNRNPA1P43, RP11-257I8.1, RPL13AP17, IL4, LAG3, RP11-256G5.1, GZMB, ATP1B3P1, IL2RA, RP11-70F11.2,
TOB1, RPL21P110, RPL21P126, EMC3, ITK, IL21, GPR171, RP11-956J14.2, RPL23AP64, STAT4, GPR18, PRDM1, CD3D, LPXN, BCL2A1, CD96, TRAC, RP11-419N10.5, CH17-8C20.5, RPL21P112, XCL2, SMG1P5, RP11-319C21.1, MED23, TMEM170A,
HNRNPA1P26, BUD31, CD2, LINC02694, CTD-2325A15.3, TRBV7-8, MAP3K8, TRAT1, HNRNPA1P47, NR4A2, HSP90AA2P, RP11-297B17.2, IL2RG, HNRNPA1P32, HNRNPA1P57, TNFAIP8, AP000436.4, RP11-144L1.8, AP000654.5, AC096649.1, HSP90AB3P, RP11-432F4.2, SLAMF1, CCL3, RNF19A,
RP11-307N16.6, B2M, YPEL5, CDCA4P4, HNRNPA1P46, PTMAP8, AC009506.2, CLEC2D, RP11-569G9.7, SELENOK, KLRC4, ID2, APOBEC3G, GTF2H2B, TRAJ47, BTF3P10, NDUFV2, HOPX, CCR4, BRMS1, RPL35AP19, CCND2, GPR4, CGAS, CTLA4,
XCL1, SYTL3, MAGOHB, RPL7P25, RP11-79L9.2, RP11-200A13.2, RP11-465B22.3, DNAJB4, MYL12BP3, IL5, SKAP1, RP11-815N9.2, RP11-75L1.2, CTC-425K20.1, TXNP4, RP11-445P17.5, MLKL, IL31, BTF3P2, NDUFV2P1, CD28, RP5-882O7.4, IMPDH1P10, TRAV24, BIRC3,
TRBV10-2, NFKBID, ANKRD37, RP11-295P9.2, TRBC2, RPL7P57, RPS6P22, RPS2P52, TNIP3, RPL21P5, RUNX3, CBLB, DYRK4, DERL2, RPL9P32, AC010677.5, RP11-759F5.1, PDCD5P2, LAX1, MAGOH3P, RPL21P6, CCL4, RGS16, CHORDC1, HAVCR2,
RP11-627K11.3, SMIM30, PLXDC1, HNRNPA1P34, TRBV27, GLRXP3, COMMD8, HSP90AA6P, MPZL3, HNRNPA1P65, APOBEC3C, HNRNPA1P25, IFI35, TRIM21, P2RY10, RPL32P28, UTS2, CCL3L3, FZD10, RPL21P4, RGCC, MFSD2A, RP11-545M17.3, ATP1B3, CCL5,
EEF1DP1, RP11-804M7.1, TRAV29DV5, CTB-1048E9.7, AC138649.1, AC125232.1, NKG7, RP11-96L14.7, MYL6P5, TNF, REL, SMG1P2, TPI1P2, TRAV1-2, TNFSF8, CDK5RAP1, CXCR3, RP11-26H16.1, CCL3L1, EIF1, ZNF90P1, KLRK1, RPL14P3, RP11-39E3.5, CLEC2B,
TPT1P5, EGR2, GTF2B, RPL21P131, CTA-85E5.6, SS18L2, KIR3DX1, EEF1A1P1, ILF2, KRTCAP2, MRPL13, HMGB1P19, CXCR6, TRAV38-2DV8, HNRNPA1P45, ISG20, RPL23AP18, CLCN2, CCL4L2, POMP, RP11-177C12.4, DNAJA1, PTMAP4, NOP58, CTC-458A3.1,
RP11-10G12.1, RP11-114H23.3, RP11-9D8.1, RGS10, COX6CP10, RPA3, AC013470.6, SERTAD1, GPR137B, RP3-393E18.1, JAK3, HNRNPA1P64, RPL7P50, AC009362.2, TRDJ3, SH3BGRL3, ARNT, PTPN7, RP11-3D23.1, HMGB1P37, RP11-1035H13.3, HNRNPA1P9, GBP2, RP11-277P12.6, ANKRD34A,
TRAV8-2, TRBC1, RPL17P2, ANKAR, GNPNAT1, ZNF267, RGS1, MTF1, TBPL2, PXT1, CTSW, SAR1B, RP11-133K1.1, NAMPTP1, MORF4L1P1, PGAM1P5, COX6CP16, PSMC1P9, RPL10P1, HSP90AA4P, FYN, RPL5P8, HNRNPA1P21, NFKB1, EEF1A1P10
